microRNA set: GO0043984 histone h4 k16 acetylation
Species: Rattus norvegicus
Database: miEAA, miRWalk GO mature

microRNAs (1):
rno-miR-290
